positive regulation of phosphatidylinositol 3-kinase activity (GO:0043552)
Homo sapiens, miEAA, GO Annotations indirect mature

microRNAs (397):
hsa-miR-8075, hsa-miR-29a-3p, hsa-miR-7106-5p, hsa-miR-6733-5p, hsa-miR-7-5p, hsa-miR-4478, hsa-miR-671-3p, hsa-miR-1185-2-3p, hsa-miR-152-3p, hsa-miR-101-3p, hsa-miR-26b-3p, hsa-miR-548am-3p, hsa-miR-3622b-5p, hsa-miR-4747-5p, hsa-miR-196a-3p, hsa-miR-330-3p, hsa-miR-5580-3p, hsa-miR-185-5p, hsa-miR-545-3p, hsa-miR-4291, hsa-miR-6088, hsa-miR-6808-5p, hsa-miR-3927-3p, hsa-miR-5001-3p, hsa-miR-195-5p,
hsa-miR-4638-5p, hsa-miR-5000-3p, hsa-miR-130a-3p, hsa-miR-339-5p, hsa-let-7f-2-3p, hsa-miR-1304-3p, hsa-miR-6861-5p, hsa-miR-6501-3p, hsa-miR-3612, hsa-miR-4451, hsa-miR-633, hsa-miR-1273h-5p, hsa-miR-149-3p, hsa-miR-302a-5p, hsa-miR-6741-3p, hsa-miR-450a-1-3p, hsa-miR-4533, hsa-miR-607, hsa-miR-548aj-3p, hsa-miR-4480, hsa-miR-215-5p, hsa-miR-495-3p, hsa-miR-223-5p, hsa-miR-137-3p, hsa-miR-497-5p,
hsa-miR-329-3p, hsa-miR-23b-3p, hsa-miR-4670-3p, hsa-miR-9-5p, hsa-miR-759, hsa-let-7b-5p, hsa-miR-320a-3p, hsa-miR-1827, hsa-miR-519a-3p, hsa-miR-6746-5p, hsa-miR-4640-5p, hsa-miR-3689a-3p, hsa-miR-199a-5p, hsa-miR-6736-5p, hsa-miR-6799-5p, hsa-miR-1206, hsa-miR-6836-3p, hsa-miR-195-3p, hsa-miR-4772-3p, hsa-miR-6740-3p, hsa-miR-3129-5p, hsa-miR-6884-5p, hsa-miR-4672, hsa-miR-517a-3p, hsa-miR-4524b-5p,
hsa-miR-628-5p, hsa-miR-376a-3p, hsa-let-7f-5p, hsa-miR-379-5p, hsa-miR-384, hsa-miR-6837-3p, hsa-miR-29c-3p, hsa-miR-940, hsa-miR-6838-5p, hsa-miR-218-5p, hsa-miR-4764-5p, hsa-miR-6780a-5p, hsa-miR-3689b-3p, hsa-miR-7847-3p, hsa-miR-4736, hsa-miR-892c-5p, hsa-miR-1226-3p, hsa-miR-4789-3p, hsa-miR-6794-5p, hsa-miR-6748-5p, hsa-miR-3529-3p, hsa-miR-519e-3p, hsa-miR-625-5p, hsa-miR-4524b-3p, hsa-miR-6132,
hsa-miR-549a-3p, hsa-miR-6890-3p, hsa-miR-422a, hsa-miR-1276, hsa-miR-5589-3p, hsa-miR-766-3p, hsa-miR-192-5p, hsa-miR-4726-5p, hsa-miR-4692, hsa-miR-21-5p, hsa-miR-425-5p, hsa-miR-6513-5p, hsa-miR-455-3p, hsa-miR-6853-3p, hsa-miR-6722-3p, hsa-miR-936, hsa-miR-371b-3p, hsa-miR-1343-5p, hsa-miR-3689c, hsa-miR-6739-5p, hsa-miR-424-5p, hsa-miR-6876-5p, hsa-miR-562, hsa-miR-466, hsa-miR-526b-3p,
hsa-miR-363-3p, hsa-miR-429, hsa-miR-139-3p, hsa-miR-4490, hsa-miR-193a-3p, hsa-miR-4673, hsa-miR-4645-5p, hsa-miR-222-3p, hsa-miR-152-5p, hsa-miR-483-5p, hsa-miR-5582-3p, hsa-miR-5697, hsa-miR-2276-3p, hsa-miR-148b-3p, hsa-miR-15b-5p, hsa-miR-1976, hsa-miR-3941, hsa-miR-145-5p, hsa-miR-23a-5p, hsa-miR-3122, hsa-miR-6082, hsa-miR-603, hsa-miR-106a-5p, hsa-miR-1252-5p, hsa-miR-103a-3p,
hsa-miR-6783-3p, hsa-miR-155-5p, hsa-miR-1343-3p, hsa-miR-3689d, hsa-miR-3913-5p, hsa-miR-887-5p, hsa-miR-8064, hsa-miR-363-5p, hsa-miR-4458, hsa-miR-221-3p, hsa-miR-8063, hsa-miR-150-5p, hsa-miR-367-3p, hsa-miR-6796-3p, hsa-miR-5196-5p, hsa-miR-7109-3p, hsa-miR-15a-5p, hsa-miR-5695, hsa-miR-6511a-5p, hsa-miR-6880-5p, hsa-miR-33b-3p, hsa-miR-6779-5p, hsa-miR-129-5p, hsa-miR-875-3p, hsa-miR-6841-3p,
hsa-miR-3148, hsa-miR-498-5p, hsa-let-7d-5p, hsa-miR-519d-3p, hsa-miR-3916, hsa-miR-3120-3p, hsa-miR-4676-3p, hsa-miR-515-3p, hsa-miR-574-3p, hsa-miR-3665, hsa-miR-190a-3p, hsa-miR-548p, hsa-miR-34a-5p, hsa-miR-335-5p, hsa-miR-193b-3p, hsa-miR-100-5p, hsa-miR-362-3p, hsa-miR-4770, hsa-miR-451b, hsa-miR-4468, hsa-miR-92b-3p, hsa-miR-6851-5p, hsa-miR-29b-1-5p, hsa-miR-199a-3p, hsa-miR-582-5p,
hsa-miR-4783-3p, hsa-miR-646, hsa-miR-203a-3p, hsa-miR-4659a-3p, hsa-miR-3153, hsa-miR-16-5p, hsa-miR-181c-5p, hsa-miR-6881-5p, hsa-miR-1185-1-3p, hsa-miR-4514, hsa-miR-6895-5p, hsa-miR-517c-3p, hsa-miR-4504, hsa-miR-320b, hsa-miR-6745, hsa-miR-548j-3p, hsa-miR-146b-3p, hsa-miR-8485, hsa-miR-26a-5p, hsa-miR-23b-5p, hsa-miR-577, hsa-miR-6893-5p, hsa-miR-20b-5p, hsa-miR-1284, hsa-miR-935,
hsa-miR-543, hsa-miR-7853-5p, hsa-miR-20a-5p, hsa-miR-4716-3p, hsa-miR-6831-5p, hsa-miR-146a-5p, hsa-miR-6778-3p, hsa-miR-1468-3p, hsa-miR-211-5p, hsa-miR-5189-3p, hsa-miR-548aq-3p, hsa-miR-148a-3p, hsa-miR-140-5p, hsa-miR-106b-5p, hsa-miR-3163, hsa-let-7i-5p, hsa-miR-4659b-3p, hsa-miR-1231, hsa-miR-4774-5p, hsa-miR-6811-5p, hsa-miR-19b-3p, hsa-miR-6515-5p, hsa-miR-4476, hsa-miR-143-3p, hsa-miR-519c-3p,
hsa-miR-135a-5p, hsa-miR-892c-3p, hsa-miR-505-5p, hsa-miR-675-5p, hsa-miR-4777-3p, hsa-miR-186-5p, hsa-miR-1910-3p, hsa-miR-5011-5p, hsa-miR-1909-3p, hsa-miR-452-5p, hsa-miR-6758-5p, hsa-miR-205-3p, hsa-miR-6836-5p, hsa-miR-371a-3p, hsa-miR-4310, hsa-miR-3202, hsa-let-7a-5p, hsa-miR-30b-5p, hsa-miR-4473, hsa-miR-29b-3p, hsa-miR-4728-5p, hsa-miR-4311, hsa-miR-6079, hsa-miR-144-3p, hsa-miR-4701-3p,
hsa-miR-2278, hsa-miR-4643, hsa-miR-544a, hsa-miR-105-5p, hsa-miR-3179, hsa-miR-517-5p, hsa-miR-4671-3p, hsa-miR-7-2-3p, hsa-miR-6134, hsa-miR-98-5p, hsa-miR-1299, hsa-miR-548c-3p, hsa-miR-107, hsa-miR-6832-5p, hsa-miR-1277-5p, hsa-miR-506-5p, hsa-miR-3686, hsa-miR-6867-5p, hsa-miR-17-5p, hsa-miR-320c, hsa-miR-942-5p, hsa-miR-199b-3p, hsa-miR-3928-5p, hsa-miR-6844, hsa-miR-519b-3p,
hsa-miR-25-3p, hsa-miR-548x-3p, hsa-miR-6511b-5p, hsa-miR-126-3p, hsa-miR-1233-5p, hsa-miR-590-5p, hsa-miR-6504-3p, hsa-miR-3691-3p, hsa-miR-485-5p, hsa-miR-511-3p, hsa-miR-7-1-3p, hsa-miR-30b-3p, hsa-miR-6827-5p, hsa-miR-208a-3p, hsa-miR-376b-3p, hsa-miR-6829-3p, hsa-miR-10a-5p, hsa-miR-663a, hsa-miR-515-5p, hsa-miR-5681a, hsa-miR-6791-3p, hsa-miR-650, hsa-miR-224-5p, hsa-miR-571, hsa-miR-4524a-5p,
hsa-miR-6778-5p, hsa-let-7g-5p, hsa-miR-132-3p, hsa-miR-600, hsa-miR-26b-5p, hsa-miR-6128, hsa-miR-331-3p, hsa-miR-34c-5p, hsa-miR-200b-3p, hsa-miR-6785-5p, hsa-miR-181a-5p, hsa-miR-3929, hsa-miR-5688, hsa-miR-130b-3p, hsa-miR-6776-5p, hsa-miR-3125, hsa-miR-4436a, hsa-miR-138-5p, hsa-miR-216b-3p, hsa-miR-488-3p, hsa-miR-7157-5p, hsa-miR-222-5p, hsa-miR-6856-5p, hsa-miR-19a-3p, hsa-miR-208b-3p,
hsa-miR-181c-3p, hsa-miR-24-3p, hsa-let-7e-5p, hsa-miR-3925-3p, hsa-miR-99a-5p, hsa-miR-1305, hsa-miR-4729, hsa-miR-4500, hsa-miR-4789-5p, hsa-miR-184, hsa-miR-6806-3p, hsa-miR-503-5p, hsa-miR-708-3p, hsa-miR-324-3p, hsa-miR-630, hsa-miR-5003-3p, hsa-miR-519e-5p, hsa-miR-93-5p, hsa-miR-92a-3p, hsa-miR-6730-5p, hsa-miR-5684, hsa-miR-199b-5p, hsa-miR-32-5p, hsa-miR-4305, hsa-miR-6885-3p,
hsa-miR-6074, hsa-miR-4719, hsa-miR-3671, hsa-miR-555, hsa-miR-767-5p, hsa-miR-6859-5p, hsa-let-7c-5p, hsa-miR-122-5p, hsa-miR-4668-5p, hsa-miR-146b-5p, hsa-miR-627-3p, hsa-miR-1307-3p, hsa-miR-939-5p, hsa-miR-548ah-3p, hsa-miR-298, hsa-miR-744-5p, hsa-miR-6883-5p, hsa-miR-548ae-3p, hsa-miR-1225-5p, hsa-miR-3935, hsa-miR-1262, hsa-miR-200c-3p
